Organism: Homo sapiens
Source: Gene Ontology annotations
Aspect: biological process
Evidence codes: IDA direct assay; IGI genetic interaction; IMP mutant phenotype; NAS non-traceable author statement

Genes annotated directly (10):
- ACE2 (angiotensin converting enzyme 2): involved in, NAS PMID:30102747; NAS PMID:32225176
- CAV1 (caveolin 1): involved in, IGI with CAV2 PMID:21047970
- CAV2 (caveolin 2): involved in, IGI with CACNA1F PMID:21047970
- CLEC4M (C-type lectin domain family 4 member M): involved in, NAS PMID:15479853; NAS PMID:32766577
- CTSL (cathepsin L): involved in, IDA PMID:16081529; IDA in interaction with taxon 2697049 PMID:32221306; IDA PMID:32855215
- DPP4 (dipeptidyl peptidase 4): involved in, NAS PMID:23831647; NAS PMID:32203189
- EPS15 (epidermal growth factor receptor pathway substrate 15): involved in, IMP PMID:21047970
- PIKFYVE (phosphoinositide kinase, FYVE-type zinc finger containing): involved in, IDA in interaction with taxon 2697049 PMID:32221306; IDA in interaction with taxon 694009 PMID:32221306
- RNASEK (ribonuclease K): involved in, IMP PMID:26212330
- TPCN2 (two pore segment channel 2): involved in, IDA in interaction with taxon 2697049 PMID:32221306

Further genes annotated to more specific terms (1):
- SIGLEC1 (sialic acid binding Ig like lectin 1)

GO term: receptor-mediated endocytosis of virus by host cell
Any receptor-mediated endocytosis that is involved in the uptake of a virus into a host cell; successive instances of virus endocytosis result in the accumulation of virus particles within the cell.
Identifier: GO:0019065
Synonyms: receptor mediated endocytosis by host of virus particle; receptor mediated endocytosis of virus by host; receptor mediated endocytosis of virus particle by host; receptor-mediated endocytosis of virus by host; viral receptor mediated endocytosis; virus receptor-mediated endocytosis by host
Parent terms: is a receptor-mediated endocytosis; is a endocytosis involved in viral entry into host cell; part of symbiont entry into host cell
Child terms with annotated genes: clathrin-dependent endocytosis of virus by host cell (1)
